# signal recognition particle

Organism: Homo sapiens
Source: Harmonizome dataset COMPARTMENTS Text-mining Protein Localization Evidence Scores
Set type: cellular component
Association: protein-cellular component associations from automated text-mining of biomedical literature
Measurement: association by text-mining

A complex of protein and RNA which facilitates translocation of proteins across membranes. (Gene Ontology, GO_0048500)

Genes (162):
SRP54, SRP19, SRP9P1, SRP9, SRPRA, SRP72, SRP14, SRP68, SEC61A1, MMP8, KPNA3, KPNA1, SEC62, SRPX, EVC, SERPINF2, SEC63, RPL23, KPNA5, BTF3, PAPOLG, C4BPB, PAAF1, MSMP, TARS2,
HLA-DQA1, EVC2, HARS1, GET3, DHRS7C, PMS1, SLC43A1, IFT80, CYB5A, TNFRSF11B, TRIM21, SCARA3, RO60, NLRP8, DYNC2H1, DHFR, TRIM24, RALA, SEPHS1, SRPRB, TARS1, NEK1, C4BPA, CLK3, PFKFB2,
TNFSF11, TTC21B, IFI44, WDR35, NT5M, ANK1, HSPB1, SNRNP70, CYP2B6, SOX21, RDH12, TRAM1, IL1B, GTF2H1, RPS15, CRP, DNAJC7, IPO8, APOBEC3G, EEF1A1, CDA, GGT6, DNAH8, DEFB103A, GGT7,
GGTLC1, GGT5, CERKL, AARS1, SHMT1, SLPI, RPN1, HSPD1, SEC11A, HSPA4, DEFB103B, LARP6, RAB40AL, GTF3C1, ALPG, ALPL, ALPP, UCN2, WRAP73, FDXR, TIMM44, PMS2, MFRP, MOCS2, KCNK6,
WDR19, FBXL20, HMGCR, OSM, TMPRSS15, TSR1, HLA-DQA2, NDP, SRA1, METAP1, MKKS, SRSF9, KMO, MMP1, CRYAB, SP6, CCT4, CRHR1, COG8, SRSF5, RPN2, STX2, SEMG1, TNF, IL17A,
DIS3, UBTF, RPL19, PRSS21, METAP2, YJU2B, CXCL8, DCPS, FGF9, TOMM40, TOMM20, NOP10, SPP1, ACVRL1, INVS, CRHR2, MANF, SRSF3, IBSP, RPS5, TENT4A, PTGS2, SH3BP5, LBP, TGM4,
LIFR, SNAPIN, EIF5A, IFT122, TNFRSF11A, RHCE, HOXA9, TIMP1, STX1A, PLAT, TPP1, STC1
